GOBP_POSITIVE_REGULATION_OF_WNT_SIGNALING_PATHWAY
Homo sapiens, MSigDB 2026.2.Hs, GO biological process

positive regulation of Wnt signaling pathway

Exact source: GO:0030177

Members (142):
ADGRA2, ADNP, AMER1, ATP6AP2, ATP6V0C, ATP6V1C2, BAMBI, BIRC8, BMAL1, BMP2, CAPRIN2, CCAR2, CCDC134, CCN4, CDC73, CDH3, COL1A1, CRBN, CSNK1D, CSNK1E, CSNK1G1, CSNK1G2, CSNK1G3, CSNK2A1, DAAM2,
DAB2, DACT1, DAPK3, DDX3X, DEPDC1B, DISC1, DIXDC1, DKK1, DKK2, EGF, EGFR, FAM53B, FGFR2, FRAT1, FZD9, GID8, GPC3, GPC5, GSKIP, HHEX, HSP90B1, ILK, JRK, JUP, KANK1,
LBX2, LGR4, LGR5, LGR6, LINC00941, LRRK1, LRRK2, LYPD6, MACF1, MESD, MIR1260B, MIR145, MIR183, MIR26A1, MIR29B1, MIR346, MIR501, MLLT3, NEK4, NFKB1, NKD1, NRARP, NRBP1, NRBP2, PCDH11Y,
PIN1, PLEKHA4, POU5F1, PPM1A, PPM1B, PPM1N, PPP2R3A, PRDM15, PTK7, RECK, RNF146, RNF220, RPS12, RSPO1, RSPO2, RSPO3, RSPO4, RUVBL1, SALL1, SBNO1, SCEL, SEMA5A, SFRP1, SFRP2, SFRP4,
SKI, SMAD3, SMARCA4, SMURF2, SOX4, SPIN1, SPIN4, SULF1, SULF2, TBL1X, TBL1XR1, TERT, TGFB1, TLR2, TMEM132A, TMEM198, TMEM9, TNKS, TNKS2, TRPM4, UBE2B, UBR5, USP34, USP46, USP47,
USP8, VCP, VPS35, WDR20, WDR48, WLS, WNK1, WNK2, WNK3, WNT3, WNT3A, WNT5A, WNT5B, XIAP, ZBED3, ZEB2, ZRANB1
